GO term: response to fatty acid
Species: Mus musculus
Database: Gene Ontology annotations
Description: Any process that results in a change in state or activity of a cell or an organism (in terms of movement, secretion, enzyme production, gene expression, etc.) as a result of a fatty acid stimulus.
Identifier: GO:0070542
Parent terms: is a response to lipid; is a response to oxygen-containing compound
Child terms with annotated genes: response to oleic acid (4); response to linoleic acid (2); cellular response to fatty acid (41); response to leptomycin B (2); response to lipoic acid (2); response to butyrate (3); response to arachidonate (5); response to ionomycin (7)
Aspect: biological process
Evidence codes: IBA biological aspect of ancestor; IDA direct assay; IEA electronic annotation; IMP mutant phenotype; ISO sequence orthology

Genes annotated directly (12):
- Cd36 (CD36 molecule): involved in, IDA PMID:21610069; IMP PMID:23557700; ISO
- Fabp1 (fatty acid binding protein 1, liver): acts upstream of or within, IDA (occurs in nucleus; has input unsaturated fatty acid) PMID:23238934; IMP (occurs in hepatocyte; has input unsaturated fatty acid) PMID:23238934
- Ffar1 (free fatty acid receptor 1): involved in, IDA PMID:24130766; IBA; IEA; ISO
- Foxo1 (forkhead box O1): involved in, IDA PMID:32103177
- Foxo3 (forkhead box O3): involved in, IDA PMID:32103177
- Ildr1 (immunoglobulin-like domain containing receptor 1): involved in, IMP PMID:23863714
- Ppara (peroxisome proliferator activated receptor alpha): acts upstream of or within, IMP (occurs in hepatocyte; has input unsaturated fatty acid) PMID:23238934
- Scd1 (stearoyl-Coenzyme A desaturase 1): involved in, ISO; IEA
- Scd2 (stearoyl-Coenzyme A desaturase 2): involved in, ISO
- Sox9 (SRY (sex determining region Y)-box 9): involved in, IDA PMID:32103177
- Tlr2 (toll-like receptor 2): involved in, ISO
- Tlr4 (toll-like receptor 4): involved in, ISO

Genes annotated directly: involved in, IEA (13):
Alad, Ass1, Cat, Fabp3, Ffar2, Ffar3, Gipr, Hmgcs2, Insig2, Pdx1, Srebf1, Tbxas1, Ucp2

Shown not to apply (1):
- Trpv4 (transient receptor potential cation channel, subfamily V, member 4): involved in, IMP PMID:23021218

Further genes annotated to more specific terms (42):
Aacs, Adipor2, Bola3, Camp, Cav3, Ccl2, Ccnb1, Cdk4, Cldn1, Cps1, Cpt1a, Creb1, Dgat2, E2f1, Edn1, Foxp1, Gldc, Hes1, Hmox1, Id3, Irs1, Jund, Kcnk10, Kcnk2, Kcnk4,
Ldlr, Lpl, Nfatc4, Nr1h4, Oaz1, Or51e2, Pdk3, Pdk4, Pid1, Pik3ca, Plcb1, Ppp5c, Slc2a2, Smarcd1, Ucp1, Zc3h12a, Zfp683
